GO term: neuropeptide activity
Species: Sus scrofa
Database: Gene Ontology annotations
Description: The receptor ligand activity of any polypeptide expressed in, and secreted from a neuron.
Identifier: GO:0160041
Parent terms: is a receptor ligand activity
Child terms with annotated genes: neuropeptide hormone activity (25)
Aspect: molecular function
Evidence codes: IDA direct assay; IEA electronic annotation

Genes annotated directly (4):
- NPFF (neuropeptide FF-amide peptide precursor): enables, IEA
- NPS (neuropeptide S): enables, IEA
- NPVF (neuropeptide VF precursor): enables, IEA
- NPY (neuropeptide Y): enables, IDA PMID:2153577

Further genes annotated to more specific terms (23):
- ADCYAP1 (adenylate cyclase activating polypeptide 1)
- AGRP (agouti related neuropeptide)
- ASIP (agouti signaling protein)
- AVP (vasopressin)
- CARTPT (CART prepropeptide)
- CCK (cholecystokinin)
- CORT (cortistatin)
- GAL (galanin and GMAP prepropeptide)
- GHRH (growth hormone releasing hormone)
- GRP (gastrin releasing peptide)
- HCRT (hypocretin neuropeptide precursor)
- NMB (neuromedin B)
- NPPA (natriuretic peptide A)
- NTS (neurotensin)
- OXT (oxytocin/neurophysin I prepropeptide)
- PPY (pancreatic polypeptide)
- PRLH (prolactin releasing hormone)
- PYY (peptide YY)
- QRFP (pyroglutamylated RFamide peptide)
- SPX (spexin hormone)
- UCN2 (urocortin 2)
- VGF (VGF nerve growth factor inducible)
- VIP (vasoactive intestinal peptide)
